Organism: Homo sapiens
Source: miEAA, GO Annotations indirect mature

microRNAs (78):
hsa-miR-1303, hsa-miR-365a-5p, hsa-miR-619-3p, hsa-miR-129-1-3p, hsa-miR-615-3p, hsa-miR-302b-3p, hsa-miR-128-3p, hsa-miR-8073, hsa-miR-221-5p, hsa-miR-372-3p, hsa-miR-379-5p, hsa-miR-125b-5p, hsa-miR-302d-3p, hsa-miR-4295, hsa-miR-6079, hsa-miR-1229-5p, hsa-miR-577, hsa-miR-580-3p, hsa-miR-30b-5p, hsa-miR-4536-5p, hsa-miR-130a-3p, hsa-miR-7-5p, hsa-miR-339-5p, hsa-miR-6809-5p, hsa-let-7a-5p,
hsa-miR-6077, hsa-miR-4696, hsa-miR-21-5p, hsa-miR-1253, hsa-miR-365b-5p, hsa-miR-484, hsa-miR-4775, hsa-miR-4670-3p, hsa-miR-1301-3p, hsa-miR-31-5p, hsa-miR-4650-3p, hsa-miR-6770-5p, hsa-miR-6779-3p, hsa-miR-375-3p, hsa-miR-7851-3p, hsa-miR-4475, hsa-miR-3925-5p, hsa-miR-4451, hsa-miR-193b-3p, hsa-miR-4687-5p, hsa-miR-301a-3p, hsa-miR-708-5p, hsa-miR-301b-3p, hsa-miR-223-3p, hsa-miR-216b-5p,
hsa-miR-520b-3p, hsa-miR-520d-3p, hsa-miR-1225-3p, hsa-miR-3123, hsa-miR-3529-5p, hsa-miR-1225-5p, hsa-miR-335-5p, hsa-miR-519a-3p, hsa-miR-519c-3p, hsa-miR-520c-3p, hsa-miR-3666, hsa-miR-149-5p, hsa-miR-520a-3p, hsa-miR-302c-3p, hsa-miR-3189-3p, hsa-miR-454-3p, hsa-miR-93-3p, hsa-miR-4799-5p, hsa-miR-520e-3p, hsa-miR-519b-3p, hsa-miR-302a-3p, hsa-miR-3128, hsa-miR-373-3p, hsa-miR-129-2-3p, hsa-miR-555,
hsa-miR-130b-3p, hsa-miR-302e, hsa-miR-874-3p

microRNA set: NAD+-histone H2BE35 glutamate ADP-ribosyltransferase activity (GO:0140822)
